Organism: Homo sapiens
Source: MSigDB 2026.2.Hs, Human Phenotype Ontology

Members (5):
- WDR35 (WD repeat domain 35)
- PRR12 (proline rich 12)
- SPTBN1 (spectrin beta, non-erythrocytic 1)
- AMOTL1 (angiomotin like 1)
- FBXO11 (F-box protein 11)

Gene list: HP_SHORT_UVULA
Short uvula. Decreased length of the uvula. [PMID:19125428]
Exact source: HP:0010812
